Organism: Caenorhabditis elegans
Source: WormEnrichr library GO Biological Process GeneRIF Predicted zscore
Set type: genes predicted for the term from their co-expression with genes already linked to it

Genes (200):
aat-5, abts-3, aex-6, aexr-3, amt-3, arcp-1, arrd-17, C03H5.6, C26D10.6, C29H12.6, cab-1, cah-6, cal-4, camt-1, ccb-1, cdka-1, cest-19, cfi-1, cha-1, cho-1, ckr-1, ckr-2, clh-2, clip-1, cmk-1,
cpna-4, cpna-5, cpx-2, crf-1, D1005.6, daf-37, daf-5, dgk-1, dgk-3, dgk-5, DH11.5, dmsr-1, dmsr-8, dop-1, dop-2, dop-5, drn-1, dyn-1, eat-4, egl-21, F10E7.9, F19C6.3, F20D6.8, F21D12.3, F22F1.3,
F25E5.16, F28E10.1, F32B5.7, F46B6.9, F54C9.7, F54E4.3, F54G2.1, F58H1.7, flp-1, flp-12, flp-13, flp-14, flp-15, flp-18, flp-21, flp-24, flp-3, flp-4, flp-6, flp-7, flp-9, fmil-1, frm-8, frpr-18, gar-2,
gbb-1, gbb-2, glb-23, glb-24, glb-25, glc-3, gnrr-4, gpa-2, gpa-3, gpa-7, gpcp-1, H01G02.3, H10E21.5, ida-1, ilcr-1, inx-1, jip-1, jnk-1, K09E9.4, kcnl-1, kin-1, kin-2, kvs-3, lev-10, lgc-39,
lgc-46, lgc-56, lin-14, M03C11.1, madd-4, marc-5, mfsd-6, mgl-3, mpz-1, nanp-1, ncs-2, ncx-4, ndrr-2, nep-11, nep-21, nep-26, nhr-1, nlp-1, nlp-13, nlp-14, nlp-18, nlp-3, nlp-55, nlp-8, nlp-9,
npr-2, npr-3, npr-7, nrsn-1, nrx-1, nssp-3, nssp-60, nssp-61, nssp-64, nssp-70, nssp-80, odr-10, olrn-1, pde-1, pde-3, pde-4, pdf-1, pdf-2, pdfr-1, pdl-1, pghm-1, pitp-1, plc-1, pll-1, prhg-1,
ptl-1, qui-1, rbf-1, rgs-6, rimb-1, rpy-1, sbt-1, seb-3, sipa-1, sng-1, snt-3, snt-4, srsy-2, ssr-2, sta-1, sto-6, sue-1, sul-2, syd-1, T07F12.4, T12A7.2, T28D6.5, tax-6, tbc-16, tbc-8,
tom-1, tpa-1, trk-1, trp-2, tyra-3, ubc-21, unc-1, unc-10, unc-103, unc-13, unc-17, unc-18, unc-2, unc-41, unc-58, unc-7, unc-79, unc-9, VM106R.1, W05H12.1, xbx-5, Y54G2A.26, ZC581.9, zig-5, ZK265.7

Set: vesicle organization (GO:0016050)
